oxoglutarate dehydrogenase complex
Macaca mulatta, Gene Ontology annotations

A multi-enzyme complex that catalyzes the oxidative decarboxylation of alpha-ketoglutarate (also known as 2-oxoglutarate) to form succinyl-CoA. The complex comprises multiple copies of three enzymes referred to as E1, E2 and E3: oxoglutarate dehydrogenase (lipoamide) (E1), dihydrolipoamide S-succinyltransferase (E2) and dihydrolipoamide dehydrogenase (E3). Additional proteins may also be present.

Identifier: GO:0045252
Synonyms: alpha-ketoglutarate dehydrogenase complex; dihydrolipoamide S-succinyltransferase complex; KGDHC
Parent terms: is a tricarboxylic acid cycle heteromeric enzyme complex; is a alpha-ketoacid dehydrogenase complex; is a transferase complex
Aspect: cellular component
Evidence codes: IBA biological aspect of ancestor; IEA electronic annotation

Genes annotated directly (8):
- ABHD11 (abhydrolase domain containing 11): part of, IEA
- KGD4 (alpha-ketoglutarate dehydrogenase subunit 4): part of, IBA
- KAT2A (lysine acetyltransferase 2A): colocalizes with, IEA
- OGDHL (oxoglutarate dehydrogenase L): part of, IBA
- DLD (dihydrolipoamide dehydrogenase): part of, IBA; IEA
- A0A5F7ZUH3: part of, IBA
- DLST (dihydrolipoamide S-succinyltransferase): part of, IEA
- OGDH (oxoglutarate dehydrogenase): part of, IEA
